Ibf2 (Insulator binding factor 2)
Drosophila melanogaster, ChIP-Atlas target genes

Method: ChIP-seq peaks within 1 kb of the transcription start site, averaged over public experiments; at most 1,000 genes are listed

Genes ranked by mean peak score (1000):
Wdr62, CG9171, N, Rlip, CG4293, Appl, Np, unc-5, CG14762, CG5674, jagn, CG2082, Gp150, Dlg5, CG4970, CG2321, CG2006, CG12986, Abd-B, ome, CG43121, Lk6, Rsbp15, CG4860, sp3,
jet, Jon25Biii, Sxl, Eh, Fuca, CG11714, dre4, CG8306, pzg, CG12974, EDTP, HisRS, CG6470, Bx, mdy, Rca1, for, CG11030, CG13306, nxf4, Cyp6a16, CG8635, Paip2, Npc2b, p23,
GCS2alpha, cpo, TER94, CG31816, CG15025, Exn, bam, RabGGTa, Ogdh, nrv2, lobo, CG34435, CG13896, Rab26, Pc, MCU, Mpcp2, CG43246, CG14186, InR, CG31928, dnt, CG13086, mIF2, IM18,
Eglp1, CG43209, CG42560, CG42559, CG10332, maca, chn, Acsl, eIF4G2, CG34355, CG33111, CG42806, CG1927, CG11815, acs, CG9628, DIP-iota, CG34345, LanB2, CG43844, lin, Pgi, CG9988, CG10011, ASPP,
wgn, CG43737, pk, SP, CG9399, CG4390, Su(fu), Oatp30B, CG31347, Arp1, CG15536, Cul1, CG12159, stmA, mtd, Tim17b1, Galphas, CAHbeta, CG30286, CG32276, CG14966, Septin1, Ugt316A1, Sfxn2, ref(2)P,
CG43072, kuk, Keap1, CG45072, CG14321, CG10357, mthl9, Sgs3, CG33272, CG33177, pan, CG4502, cib, Gnf1, Opa1, alien, Try29F, CG18661, CG14903, spirit, CG12065, Zip99C, CG34133, Ehbp1, raskol,
CG13912, Sfp84E, CG1607, ORY, zip, uzip, CG2493, Or67b, Cyp40, Tmem18, Dyb, DUBAI, Act42A, CG11983, Claspin, CG9500, IFT52, COX5B, CG17230, l(2)09851, RtcB, Roe1, Nadk1b, mrj, Duba,
CG7798, CG42832, fal, spz6, rictor, Vav, HnRNP-K, CG15517, Sgt1, CG42268, Cipc, CG32196, scramb1, pdgy, eag, CG9030, Tgi, Abp1, Spn28Db, CG14635, mRpL40, l(1)G0004, jb, CG45060, CG34033,
CG1648, CG33627, CG33626, CG30050, spd-2, Apl, mld, Gdap2, CG31689, Nedd8, sgll, CG2993, CG10232, bun, par-1, mei-W68, CG43678, mRpL34, Dg, Boot, Arts, psq, Snp, CG13501, side-II,
CG10177, UQCR-Q, CG9068, CG7755, PRAS40, Rpn10, NijB, Syb, Lnk, Smg5, Ance, modSP, alph, CG31041, kug, ana, CG8197, cos, Dhx15, CG11608, eIF4E6, CG1951, CG33465, Mcm7, Letm1,
Ir60b, Syn2, vls, bwa, nuf, nan, D1, CG33307, Teh1, Prip, Spn77Bb, CG9902, mib1, nod, CG17544, Mbs, Diap1, THADA, Hers, Chsy, unc-119, tacc, atms, CG7707, Afg3l2,
CG1239, Pkn, CG6602, CG34054, Sap-r, Trx2, CG2924, Fas1, Ccdc114, lost, CG9853, Arl8, ari-1, CG43229, Atf-2, Chmp1, gny, mtSSB, nej, CG2162, RpS15, CG4927, CG15279, Esyt2, Cftr,
CG6465, RpS4, Argk2, CG17698, MED14, klar, Oat, CG43448, Mettl3, KrT95D, CG34458, uri, CG4049, CG3253, RhoGAP100F, FeCH, CG11828, CG9044, Agpat4, raw, Ing3, Irk3, CycT, puc, pall,
Mgstl, CG9098, CheB93a, lace, waw, bbx, CG7509, CG18808, yrt, smash, Arms, CG2225, cu, pippin, RpL36A, Megf8, CG4839, CG6429, CG6421, nolo, Reph, PhKgamma, Drs, CG42680, CG6885,
ush, Panx, GramD1B, CG9485, tkv, RpS9, CG33703, Actn3, Atox1, Trpm, nemy, Fer3, Ziz, Obp28a, SdhC, CG7518, CG44194, CG17327, CG7341, CG32195, EndoB, RpS3, wus, vari, CG9328,
mRpL13, CG10602, cindr, c11.1, mts, Rack1, Yod1, CG15213, Reg-2, GstD11, CG10035, jigr1, pyd, Targ2, Targ1, CG10512, Pen, Acsx1L, CG18577, LTV1, CG6966, Fim, CG5445, CG30288, CG10494,
CG42662, 14-3-3zeta, GlcT, CG2921, CG5877, Prx2, fj, CG46388, DhpD, TM4SF, baf, CG7367, CG7011, CG30076, tud, ova, eEF1delta, Vps45, CG9393, Pgant1, ppk16, ppk11, fipi, CG3294, Lk,
CG34039, CG30103, CG4622, CG13893, CG5973, CG17562, CG12783, CG10340, Marcal1, Jon25Bi, spen, Ibf2, Ibf1, Lrch, CLIP-190, Nost, CG33958, Recs1, CG42500, CG14355, dpr18, CG12395, CG3335, Nhe3, CG9018,
ACXD, Asator, Orai, Men-b, CG6051, nwk, Use1, clu, CG8441, CG14621, spir, chas, CG15544, Hn, grh, blot, Csp, CG11523, bug, Diap2, Dsp1, mew, comt, CG15742, galectin,
CycE, CG16736, Sin3A, CG30010, Amph, Obp56b, CG33299, CG6244, CG13445, CG9380, arr, Acsf2, Pvr, ics, jp, Taf1, Acyp, CG14196, RpS23, sktl, CG33509, dnc, Pde11, CG31909, Atpalpha,
CG32812, CG43658, Tdg, Pur-alpha, r, Nemp, Cap-G, CG13326, capu, CG5758, CG10936, Ptp52F, Lis-1, AANATL3, htk, pcx, Ugt36F1, CG42833, CG31523, sac, JYalpha, CG10222, CG9288, CG42375, fdl,
Tbc1d15-17, CG11617, CG32264, CG18343, eEF2, CG43740, CG15306, cnc, CG5577, CG18528, gammaSnap2, sced, geminin, mei-S332, Vrp1, Spn, gw, Bmcp, Gclc, CG1575, Uba1, Myd88, GstE11, sdt, Trpml,
CG42638, bcd, bark, Sbp2, CG7194, jumu, Tbce, CG4269, Cyp4e2, RpS2, Sox102F, AGO2, mfr, Tsp66E, CG12617, CG42354, CG13454, Hacl, Svil, CG30428, cno, Tak1, Pdi, dbr, Cda5,
Pfdn4, CG32036, Rsph3, SmE, CG34132, CG3009, inc, CG14795, CG12054, ATPsynC, CG33093, CG8677, Atg18b, Acsx1R, Acsx2, dco, ced-6, Camta, Oseg5, GstE10, GstE1, Cpr47Ea, CG10365, Klc, Cyp12b2,
CG10984, CG7208, Arp5, Ulp1, CG13949, CG5346, CG42353, Mfe2, Xport-B, Xport-A, Cyp301a1, CG33775, bbg, CG13430, BORCS7, Ubc6, ec, spn-A, Rpp14b, Rpp14a, CG7950, sut3, CG15515, P5cr-2, CG5823,
CG7785, CG42495, ave, Rpn6, tw, fs(1)h, CG13917, Indy, Sur-8, CG34280, CG34279, CG3808, QIL1, CG3609, CG15390, CG3777, CG14990, CG14618, RpS11, lsn, mdlc, SREBP, Gyc76C, CG42637, lark,
eco, PGRP-SC2, CG5001, CG12926, Picot, UK114, Sar1, rtv, Dlic, Jheh2, CG10051, CG43693, CG5273, alpha-Man-Ia, CG4822, CG2909, lqf, CG5902, CG13603, piwi, Pino, shakB, ZC3H3, Pus7, Hesr,
PNPase, Gprk2, CG3748, bel, Gale, CAH3, L, Sos, CG16888, l(2)k05911, Eo, Icmt, mRpL20, shg, cpa, st, CG42514, Pp2B-14D, Drp1, Jhbp4, Mtp, CG13284, Nrd1, CG1847, ro,
T48, CG12075, CG30380, CG30379, CG12547, CG31612, Socs36E, CG17681, CG11034, Gs1, CG3164, VhaAC45, Gnptab, Stoml2, Orcokinin, IntS8, Inx5, pkaap, crp, Egfr, CG30289, CG10600, ND-15, prage, Adar,
CG14893, jing, kis, CG9667, Zasp52, Gprk1, Hml, robo1, BoYb, CG13170, Gbeta76C, CG8765, upSET, Nprl3, YL-1, Tmem214, Tlk, Rala, MFS3, CG43181, CG8326, CG5535, CG34002, su(r), Cdk4,
slif, tau, Aps, Prosap, blw, PDZ-GEF, CG42260, CG5790, CG12581, CG14613, Tsp96F, SppL, CG42682, CG6040, Pms2, Smg6, Pomp, CG7530, cerv, CG7872, Art4, Marf1, RpS7, Anp, Fkbp59,
Tpst, CG46311, lcs, hts, CalpA, CG14829, BHD, vas, solo, TfIIS, CG31798, twit, hrm, CG1344, Fam92, CD98hc, Nepl4, CG7987, CG44094, CG15563, betaTub97EF, Obp8a, ND-49, Ephrin, tzn,
spt4, muskelin, CG3698, CG33792, l(3)80Fg, mms4, Nop10, aqz, CG30026, Ufd1, NaPi-III, Hacd2, Tomosyn, Nhe2, CG46307, CG13689, CG15599, CG6195, CG31220, nAChRalpha4, RpS10a, hbs, Cyp4ad1, Cnx99A, Top2,
CG10026, CG6293, GstS1, Cul2, CG6479, CG14932, CG14931, Dera, PMCA, Hcf, mod(mdg4), CG17855, Rm62, BNIP3, Scp1, Hr39, CG5916, Mic26-27, melt, e(y)3, Rcd-1, Cpr67Fa2, Abl, Eaf, Naa20B,
Plp, Nthl1, Tm1, NSD, BOD1, Drl-2, sub, CG10931, Argk1, obe, Trissin, Prosalpha5, Lac, dos, l(2)SH0834, Cdk5alpha, CG7692, Pp1-87B, NANS, rho-6, Sirup, CG7227, ATP6AP2, Unc-115a, Remo,
CG31021, CG2246, CG31810, Treh, Ptth, Pph13, CG10527, CG2059, CG1677, UbcE2H, RyR, Dyrk2, CG30022, ppk8, DIP-alpha, Hnf4, Srr, HP5, Evi5, RNF220, CG45049, Tpi, CheB93b, Pits, mRpL1,
CG9626, Shmt, CG3726, tant, Jon65Ai, GstT3, CG31626, Secp43, ND-B8, CG9436, Gmap, CG31637, stai, nonA-l, CG9304, Camp, CG6106, Cdc14, LanB1, lin-28, stc, Mat1, Ptpmeg2, PGRP-SD, CG32373,
dap, EMC3, Dpy-30L1, shot, DJ-1alpha, Zip89B, CG4364, lectin-28C, CG14535, Pka-C3, GXIVsPLA2, DPCoAC, CG5180, CG7857, CG1674, JMJD4, CrebB, Galphaq, CG45086, agt, CG42788, CG45067, Os-C, CG9286, CG7408,
Snap24, CG8478, CG8927, mRpS11, Pde6, Ns1, CG14854, Rubicon, Aldh-III, mthl14, Polr1B, E(bx), CG4815, Mur11Da, PMP34, Or59a, CG2201, Reck, Rpp30, CG42700, CG8369, Tmtc2, Vm32E, tow, CG45084,
BicC, Prtl99C, CG42592, Atg16, CG3847, Mps1, CG7523, goe, Hsp70Bbb, gudu, CG5149, CG10171, Obp99b, Mp, Fpps, CG7745, CG32440, cGlr2, fax, Serinc, Fancm, CG32301, CG7156, 14-3-3epsilon, CG8861
